GO term: RNA polymerase II CTD heptapeptide repeat S5 kinase activity
Species: Canis lupus familiaris
Database: Gene Ontology annotations
Description: Catalysis of the reaction: ATP + RNA polymerase II large subunit CTD heptapeptide repeat (consensus YSPTSPS) = ADP + H+ + RNA polymerase II large subunit phosphoserine (position 5).
Identifier: GO:0140836
Synonyms: RNA polymerase II C-terminal domain S5 kinase activity
Parent terms: is a RNA polymerase II CTD heptapeptide repeat kinase activity
Aspect: molecular function
Evidence codes: IEA electronic annotation

Genes annotated directly (1):
- CDK7 (cyclin dependent kinase 7): enables, IEA
